# ZNF84 (zinc finger protein 84)

Organism: Homo sapiens
Source: ChEA3 tissue library, endocrine glands
Content: genes co-expressed with the factor in samples of this tissue

Co-expressed genes (300):
DDX17, LRIG3, ZFP62, GOLGB1, DMTF1, ITSN2, PCM1, CAPN7, ZNF736, DCAF8, MON2, NT5C2, ZNF740, KDM4C, MTR, AFF1, NKTR, TRAK1, MAP3K1, CHD6, C2CD5, SETX, PHF3, RABGAP1, RELCH,
REV1, DOCK3, ALPK1, JADE1, LRBA, RANBP2, SPTLC3, CLIP4, CPLANE1, RYK, NTRK2, FNBP4, GPCPD1, MYO5C, RALGAPA2, CDK13, UTRN, RUFY3, DOP1A, SETD5, POGZ, EIF4B, ATXN1, PUM2, AFDN,
SF3B1, PTPRM, CTNND1, CTD-2553L13.7, SLC25A27, TARBP1, PAN2, RP11-317B17.4, HEG1, MATR3, CCDC187, RAPGEF2, NPHP4, WASH5P, ZNF767P, FCHO2, MARF1, PJA2, ALG13, TSGA10, SLC5A3, RGPD6, TTC14, DMXL1, RNF146,
AP000769.1, HECTD4, TCF20, VPS13D, DPY19L2, RP11-437B10.1, SNX1, BLTP1, ZNF507, ZNF772, ITPR3, AMY2B, COL4A5, SPEN, PIK3R4, NFXL1, ERVW-1, ZNF471, RBL2, ALMS1, DOCK1, MDN1, MACF1, OGT, COL4A3,
TSHR, TOP2B, KIAA1671, ARID1B, CRYBG3, UNC5C, PTPN13, MLLT10, N4BP2, ZNF250, POLI, NR3C2, GPRASP1, SYNE2, PNISR, ASAP2, PARP14, ZFYVE9, GTF3C1, CTC-493P15.2, USP34, SPG11, RP11-848G14.5, VEGFA, RCOR3,
OCLN, ZNF300P1, CEP192, SH3BGRL2, GTF2I, SORL1, VEZT, DOCK9, RP11-162G10.1, CELSR2, MYO9A, ITGA9, PDIK1L, RP11-1264N5.1, STK33, ZNF10, MAGI1, NAV2, DDX31, SLC2A3P2, FBXO25, MKRN5P, HECTD1, CUBN, NSD1,
ZNF770, UACA, PPP6R3, CFLAR, KIF13A, FMR1, TRANK1, NR2C2, SUGP2, HNRNPH1, FNDC3A, RAPGEF3, BAZ2B, TRRAP, PTPN21, BIRC6, N4BP2L2, IKZF2, TANC1, AC024560.3, AC026348.1, PATJ, PLXNB1, RBM5, LUC7L2,
NEBL, ZDHHC21, TBL1XR1, SPTAN1, NMNAT1P1, TENT2, CLUHP3, MPDZ, ZNF148, TRIM2, VPS13C, ZNF676, CFAP44, ZZZ3, PKP4, PBRM1, ZNF354B, FOCAD, ERCC6, USP54, GLCCI1, KIAA1217, FMNL3, ITPRID2, PRMT9,
RP11-403I13.10, CHMP4BP1, CYTH1, TASOR, DCDC2B, TTC3, WDR19, BPTF, BOC, UVSSA, SPIN1, PIBF1, ATP13A4, SCAF11, MSANTD2, TASOR2, SLFN11, ZNF721, PFKFB2, SLC20A2, PLEKHH1, ZMAT1, AC104058.1, ST3GAL1, ZNF33A,
BCL2, VSIG10, GLG1, ZNF532, XXBAC-B562F10.11, KMT2C, DDHD1, ARHGEF17, DNAH6, AC124312.1, DOCK11, EPM2AIP1, RIMKLB, SNED1, OLFML2A, MTMR3, GOLGA8N, CLDN20, ZNF334, TRAK2, TMTC2, NBAS, MYCBP2, GRHL2, ZSCAN30,
NF1, ATP1B1P1, PIK3CB, ACVR1, FER, SP1, RNF144B, CDCA4P1, RP11-677M14.6, PARP8, PLPP3, SULF1, FARP1, RBM39, KDM3B, RBM33, SIPA1L2, ZNF518B, GAPDHP39, PAX8, ZNF621, CEP128, B4GALNT2, DDX5, CTBP2,
PLXNA2, SECISBP2, CMAHP, BICD1, VPS8, ZNF91, CREB3L2, AC005042.2, APOL4, RP11-255H23.2, SZT2, ADD3, ZNF214, LRRC37A4P, EFHC1, CCDC148, SCAF8, EIF4G3, PBX1, SHPRH, ZNF678, RP11-106E7.1, DICER1, PRP4K, AL513122.2
